Gene set: hsa-miR-3165
Species: Homo sapiens
Database: Harmonizome dataset TargetScan Predicted Conserved microRNA Targets
Link: http://www.targetscan.org/cgi-bin/targetscan/vert_70/targetscan.cgi?mirg=hsa-miR-3165
Set type: microRNA
Association: target gene-microRNA associations predicted using conserved miRNA seed sequences
Measurement: association by computational motif search

Genes (79):
- ARMCX2 (armadillo repeat containing X-linked 2)
- PURA (purine rich element binding protein A)
- SMG1 (SMG1 nonsense mediated mRNA decay associated PI3K related kinase)
- INPP5B (inositol polyphosphate-5-phosphatase B)
- RAP1B (RAP1B, member of RAS oncogene family)
- DDX50 (DExD-box helicase 50)
- HUWE1 (HECT, UBA and WWE domain containing E3 ubiquitin protein ligase 1)
- PPARA (peroxisome proliferator activated receptor alpha)
- PKNOX2 (PBX/knotted 1 homeobox 2)
- SLF2 (SMC5/6 complex localization factor 2)
- ZG16B (zymogen granule protein 16B)
- MEX3A (mex-3 RNA binding family member A)
- RNF128 (ring finger protein 128)
- ST8SIA4 (ST8 alpha-N-acetyl-neuraminide alpha-2,8-sialyltransferase 4)
- CASZ1 (castor zinc finger 1)
- CD40 (CD40 molecule)
- EPHA7 (EPH receptor A7)
- MTCL2 (microtubule crosslinking factor 2)
- CCDC120 (coiled-coil domain containing 120)
- ACIN1 (apoptotic chromatin condensation inducer 1)
- RFX5 (regulatory factor X5)
- RTF1 (RTF1 homolog, Paf1/RNA polymerase II complex component)
- NTM (neurotrimin)
- ZDHHC21 (zDHHC palmitoyltransferase 21)
- MRPL42 (mitochondrial ribosomal protein L42)
- RTKN2 (rhotekin 2)
- GPR173 (G protein-coupled receptor 173)
- RAB11A (RAB11A, member RAS oncogene family)
- NTNG1 (netrin G1)
- SLC8A3 (solute carrier family 8 member A3)
- HDAC2 (histone deacetylase 2)
- ACTN1 (actinin alpha 1)
- GARIN1A (golgi associated RAB2 interactor 1A)
- RAPGEF5 (Rap guanine nucleotide exchange factor 5)
- SMG6 (SMG6 nonsense mediated mRNA decay factor)
- NANOS1 (nanos C2HC-type zinc finger 1)
- PEG10 (paternally expressed 10)
- FOXJ2 (forkhead box J2)
- TMEM184B (transmembrane protein 184B)
- HPCAL4 (hippocalcin like 4)
- ATG14 (autophagy related 14)
- RPS6KA4 (ribosomal protein S6 kinase A4)
- SIN3A (SIN3 transcription regulator family member A)
- SPTB (spectrin beta, erythrocytic)
- NALF2 (NALCN channel auxiliary factor 2)
- NCMAP (non-compact myelin associated protein)
- PTPRJ (protein tyrosine phosphatase receptor type J)
- ZBTB7B (zinc finger and BTB domain containing 7B)
- ZMYND11 (zinc finger MYND-type containing 11)
- ALG9 (ALG9 alpha-1,2-mannosyltransferase)
- TRA2B (transformer 2 beta homolog)
- CDC14B (cell division cycle 14B)
- RALGPS1 (Ral GEF with PH domain and SH3 binding motif 1)
- PRKACA (protein kinase cAMP-activated catalytic subunit alpha)
- HNRNPU (heterogeneous nuclear ribonucleoprotein U)
- HNRNPUL1 (heterogeneous nuclear ribonucleoprotein U like 1)
- PHOX2B (paired like homeobox 2B)
- LIMK1 (LIM domain kinase 1)
- SLC38A1 (solute carrier family 38 member 1)
- ARK2C (arkadia (RNF111) C-terminal like ring finger ubiquitin ligase 2C)
- SIK2 (salt inducible kinase 2)
- MTF1 (metal regulatory transcription factor 1)
- ACVR2B (activin A receptor type 2B)
- HMGXB4 (HMG-box containing 4)
- ZNF618 (zinc finger protein 618)
- KSR2 (kinase suppressor of ras 2)
- CAMK2D (calcium/calmodulin dependent protein kinase II delta)
- GABRG1 (gamma-aminobutyric acid type A receptor subunit gamma1)
- TIGAR (TP53 induced glycolysis regulatory phosphatase)
- OPCML (opioid binding protein/cell adhesion molecule like)
- ATP1B4 (ATPase Na+/K+ transporting family member beta 4)
- MXD1 (MAX dimerization protein 1)
- DCX (doublecortin)
- SHROOM4 (shroom family member 4)
- PPARGC1B (PPARG coactivator 1 beta)
- ADAT2 (adenosine deaminase tRNA specific 2)
- HIF1AN (hypoxia inducible factor 1 subunit alpha inhibitor)
- TCF4 (transcription factor 4)
- NAV1 (neuron navigator 1)
